Gene set: very long-chain fatty acid metabolic process (GO:0000038)
Species: Danio rerio
Database: FishEnrichr library GO Biological Process 2018
Set type: genes annotated to a Gene Ontology biological process

Genes (23):
acad9, acadvl, acox1, elovl1a, elovl1b, elovl2, elovl4a, elovl4b, elovl5, elovl6, elovl6l, elovl7a, elovl7b, elovl8a, elovl8b, hacd1, hacd2, hacd3, si:ch73-41h24, tecra, tecrb, tecrl2a, tecrl2b
